# decreased protein localization to growing cell tip

Organism: Schizosaccharomyces pombe
Source: PomBase single-locus phenotype annotations

A cell phenotype observed in the vegetative growth phase of the life cycle in which the localization of a protein to a growing cell tip is decreased.

Genes whose perturbation gives this phenotype (11):
- fic1 (contractile ring-membrane anchor Fic1): fic1-K22A,K27A (amino_acid_mutation, Not assayed or wild type, microscopy) PMID:32878942
- ssa2 (heat shock protein Ssa2): ssa2delta (deletion, microscopy) PMID:24146635
- tea1 (cell end marker Tea1): tea1delta (deletion, microscopy) PMID:23041194
- meu17 (glucan-alpha-1,4-glucosidase): meu17-D203N (amino_acid_mutation, Overexpression, microscopy) PMID:41203586; meu17-N383A,N409A (amino_acid_mutation, Overexpression, microscopy) PMID:41203586; meu17-N383A (amino_acid_mutation, Overexpression, microscopy) PMID:41203586; 1 more
- spa2 (GTPase-activating protein): spa2-P191A (amino_acid_mutation, Not assayed or wild type, microscopy) PMID:25428987
- rga6 (Rho-type GTPase-activating protein Rga6): rga6+ (wild_type, Overexpression, Western blot assay) PMID:26960792
- scd2 (Cdc42 GTPase complex scaffold subunit Scd2): scd2delta (deletion, microscopy) PMID:21849474
- pmo25 (mo25 family protein Pmo25): pmo25-35 (amino_acid_mutation, Not assayed or wild type, microscopy) PMID:16096637
- emp46 (lectin family glycoprotein receptor): emp43delta (deletion, microscopy) PMID:41203586
- bgs1 (primary septum and spore wall linear 1,3-beta-glucan synthase catalytic subunit Bgs1): bgs1+ (wild_type, Knockdown, microscopy) PMID:39156640
- mas5 (DNAJ domain-containing protein Mas5): mas5delta (deletion, microscopy) PMID:24146635

Further genes annotated to more specific terms (2):
- cdc42 (Rho family GTPase Cdc42)
- rax2 (cell polarity factor Rax2)

Identifier: FYPO:0002871
Synonyms: decreased protein localisation to growing cell tip; decreased protein localization to growing cell end; decreased protein localization to growing cell tip during vegetative growth; reduced protein localization to growing cell tip
Parent terms: is a abnormal protein localization to cell tip during vegetative growth
Child terms with annotated genes: decreased protein localization to growing cell tip, with protein distributed in plasma membrane or cortex (2)
